methylenetetrahydrofolate dehydrogenase (NAD+) activity
Drosophila melanogaster, Gene Ontology annotations

Catalysis of the reaction: (6R)-5,10-methylene-5,6,7,8-tetrahydrofolate + NAD+ = (6R)-5,10-methenyltetrahydrofolate + NADH.

Identifier: GO:0004487
Parent terms: is a oxidoreductase activity, acting on the CH-NH group of donors, NAD or NADP as acceptor
Aspect: molecular function
Evidence codes: IBA biological aspect of ancestor; IEA electronic annotation; ISS sequence or structural similarity

Genes annotated directly (1):
- Nmdmc (NAD-dependent methylenetetrahydrofolate dehydrogenase): enables, IEA; IBA; ISS PMID:8485162
